# negative regulation of translation, ncrna-mediated

Organism: Homo sapiens
Source: Harmonizome dataset GO Biological Process Annotations
Set type: biological process
Association: gene-biological process associations from curated gene annotations
Measurement: association by literature curation

Any process, mediated by small non-coding RNAs, that stops, prevents or reduces the rate that mRNAs are effectively translated into protein. (Gene Ontology, GO_0040033)

Genes (9):
RBM4, TRIM71, AGO3, TNRC6C, ZFP36, TNRC6A, AGO2, AGO1, AGO4

Link: http://amigo.geneontology.org/amigo/term/GO:0040033
